PD233592
Homo sapiens, Probes & Drugs

Targets (8):
- NPC1 (NPC intracellular cholesterol transporter 1): biochemical pActivity 5.95
- MAPT (microtubule associated protein tau): biochemical pActivity 5.07
- KDM4E (lysine demethylase 4E): biochemical pActivity 4.45
- RAB9A (RAB9A, member RAS oncogene family): biochemical pActivity 6.0
- HPGD (15-hydroxyprostaglandin dehydrogenase): biochemical pActivity 4.5
- ALDH1A1 (aldehyde dehydrogenase 1 family member A1): biochemical pActivity 4.45
- IMPA1 (inositol monophosphatase 1): biochemical pActivity 4.9
- RORC (RAR related orphan receptor C): biochemical pActivity 5.15
